Organism: Homo sapiens
Source: MSigDB 2026.2.Hs, GO biological process

Members (146):
PAK2, ARPIN, PICK1, HSPA8, TMEFF2, PRKN, INPP5K, TREM2, MYOC, CLIP3, ARAP1, CORO1A, KANK2, CDH5, PHLDB2, RDX, IAPP, SSH1, TAOK1, RHPN2, APC, CIB1, WAS, RHPN2P1, ARHGAP6,
TJP1, KATNB1, HIP1R, TMOD3, SVIL, TWF2, TMOD4, CAMSAP2, CAPZA2, PFN1, PFDN2, SNCA, BMERB1, RHPN1, MAP2, CGNL1, PFDN6, TRIOBP, EML2, MIR149, HSPG2, KANK4, CARMIL1, PLEKHH2, DYRK1A,
TRIM54, FGF13, DLC1, SWAP70, SCIN, CKAP2, EPS8, MIR138-1, PIK3CA, MID1IP1, MIR31, TMOD1, S1PR1, VBP1, CAV3, TBCD, TACSTD2, GMFB, ARFGEF1, TMOD2, PFDN1, CLASP1, SSH2, SLIT2, CRYAB,
TWF1, ADD3, VIL1, CRACD, MAP1B, GSN, MTPN, ARHGAP28, LMOD2, PPFIA1, CLASP2, ADD2, CYRIB, PFDN4, ARHGEF7, ATXN7, KANK1, TPX2, RAB40B, PRKCD, SPEF1, APC2, CAPZA1, MIR21, AVIL,
CAPG, PFDN5, LMOD3, SHANK1, F11R, MIR20A, SMAD4, TMSB4X, FLII, GAS2L2, STMN2, ARHGEF18, INPP5J, CAPZA3, WASF2, MYADM, SHANK3, ADD1, MAPRE1, WASHC2C, TUBB4A, NAV3, LIMA1, GAS2L1, TTBK2,
OAZ3, LMOD1, HDGFL3, PIK3R1, HDAC6, CORO1B, KANK3, APOE, CTNNA2, LDLR, GMFG, MIR214, ARHGEF2, VILL, CLU, CAPZB, CARMIL2, SSH3, ASB2, CFL1, DNAI3

Set: GOBP_NEGATIVE_REGULATION_OF_SUPRAMOLECULAR_FIBER_ORGANIZATION
negative regulation of supramolecular fiber organization
Exact source: GO:1902904
